# DKC1

Organism: Homo sapiens
Source: miEAA, NPInter mature

microRNAs (42):
hsa-miR-10a-3p, hsa-miR-10b-3p, hsa-miR-1251-5p, hsa-miR-151a-3p, hsa-miR-184, hsa-miR-200b-5p, hsa-miR-200c-3p, hsa-miR-204-3p, hsa-miR-2355-5p, hsa-miR-28-3p, hsa-miR-3065-3p, hsa-miR-3119, hsa-miR-3143, hsa-miR-3188, hsa-miR-339-3p, hsa-miR-33a-3p, hsa-miR-378a-5p, hsa-miR-378b, hsa-miR-378c, hsa-miR-378d, hsa-miR-378e, hsa-miR-378f, hsa-miR-378h, hsa-miR-378i, hsa-miR-410-3p,
hsa-miR-412-3p, hsa-miR-422a, hsa-miR-4279, hsa-miR-429, hsa-miR-4307, hsa-miR-452-3p, hsa-miR-455-3p, hsa-miR-4676-3p, hsa-miR-497-3p, hsa-miR-499a-3p, hsa-miR-513c-5p, hsa-miR-514b-3p, hsa-miR-562, hsa-miR-616-3p, hsa-miR-646, hsa-miR-873-5p, hsa-miR-892c-3p
